ciprofloxacin
Homo sapiens, DSigDB

Evidence: text mining of abstracts

Genes named with it (50):
- SERPINF2 (serpin family F member 2): PMID 24342792, 22935381, 21183602, 21955448, 23998017, 23268858
- CASP3 (caspase 3): PMID 23420823, 22927942, 23508743, 24802382, 20034766, 22301863
- REG3A (regenerating family member 3 alpha): PMID 20122334, 21256101, 23382753, 20406428, 22737435, 22804826
- ABCC4 (ATP binding cassette subfamily C member 4 (PEL blood group)): PMID 22162766, 21764262, 24306327, 23505477, 21946100, 21946100
- TFF3 (trefoil factor 3): PMID 21974858, 23710549, 21751791, 24247144, 22741576, 21695873
- CYREN (cell cycle regulator of NHEJ): PMID 22505940, 23370956, 21804470, 22395944, 20922688
- MMP2 (matrix metallopeptidase 2): PMID 20602464, 21058936, 24367771, 22035890, 21145843, 21145843
- CSF2 (colony stimulating factor 2): PMID 22347552, 23272532, 22395944, 24701480, 23178136
- KRT5 (keratin 5): PMID 23282489, 19171390, 23078193, 20701411, 21700624, 25027417
- CYLD (CYLD lysine 63 deubiquitinase): PMID 23645586, 24041769, 23088184, 24906744, 24598135, 21612509
- PLXNA3 (plexin A3): PMID 22970162, 21722540, 21705892, 21071220, 20932607, 22423655
- LDHA (lactate dehydrogenase A): PMID 23053799, 23885642, 24978586, 23937856, 21698787, 20528972
- ST8: PMID 22831840, 22713430, 19912611, 23083127, 20849461
- CSH1 (chorionic somatomammotropin hormone 1): PMID 23416655, 20199759, 24514095, 20075111, 22737489
- EFEMP2 (EGF-like fibulin extracellular matrix protein 2): PMID 23132253, 24607428, 24684986, 22808691, 24486172, 24133105
- PRDX2 (peroxiredoxin 2): PMID 20709735, 23910391, 24815385, 23877698, 23259502, 21946100
- SLC17A5 (solute carrier family 17 member 5): PMID 23007681, 23051941, 22399179, 20843416, 24133105
- ATP4A (ATPase H+/K+ transporting subunit alpha): PMID 22552134, 21706851, 21873378, 21727733, 24159520, 20179610
- ATP1B1 (ATPase Na+/K+ transporting subunit beta 1): PMID 22820247, 23804759, 24651828, 24722837, 20709174, 24712739
- SLC7A1 (solute carrier family 7 member 1): PMID 23542600, 20453905, 20412315, 24376174, 22982550, 20739762
- GLI2 (GLI family zinc finger 2): PMID 21596526, 25036151, 21764262, 21628541, 24288475
- SDCBP (syndecan binding protein): PMID 19914010, 23679004, 23261682, 23992040, 22713430, 23806146
- ATP8A2 (ATPase phospholipid transporting 8A2): PMID 20186264, 21930876, 22178954, 22820247, 21107732, 25077759
- CDT1 (chromatin licensing and DNA replication factor 1): PMID 23133498, 21393173, 23292024, 24101390, 24101390, 20937780
- CD8A (CD8 subunit alpha): PMID 20035019, 20404458, 20837573, 20889530, 19915068
- SLC9A6 (solute carrier family 9 member A6): PMID 23538901, 23721721, 22761331, 20687989, 20619492, 23919760
- CCL7 (C-C motif chemokine ligand 7): PMID 21107732, 25076728, 24093107, 22240078, 21359143
- AMBP (alpha-1-microglobulin/bikunin precursor): PMID 22519985, 21633029, 22749357, 24511691, 20424552, 20144791
- IGLL3P (immunoglobulin lambda like polypeptide 3, pseudogene): PMID 24655478, 24916868, 23536850, 23514425, 20192822, 20647645
- CYGB (cytoglobin): PMID 23356842, 21937221, 24399735, 21504003, 22000335, 24555232
- HBB (hemoglobin subunit beta): PMID 24326816, 24776905, 22399179, 21669056, 24638339
- TRAPPC9 (trafficking protein particle complex subunit 9): PMID 23285675, 24906752, 20373880, 24587369, 22291977, 20728197
- CYP2C8 (cytochrome P450 family 2 subfamily C member 8): PMID 24366834, 22000335, 22000335, 24555232, 24555232
- EMP1 (epithelial membrane protein 1): PMID 22508296, 23698597, 22830169, 23545462, 25011373, 24657899
- ALB (albumin): PMID 22224861, 19847626, 21488050, 21057977, 22438437, 23115735
- CFB (complement factor B): PMID 23474652, 24321353, 20010446, 24342792, 23803418, 24257255
- PRF1 (perforin 1): PMID 20735478, 20966565, 22520502, 22790538, 22183298
- SUMF2 (sulfatase modifying factor 2): PMID 22843833, 20118164, 20056688, 21029248, 21172781, 22672324
- TNF (tumor necrosis factor): PMID 21689500, 23183272, 22078700, 22099496, 24101390, 21062330
- DENND2B (DENN domain containing 2B): PMID 22532090, 23261682, 23806146, 24523473, 23083127
- SLC52A2 (solute carrier family 52 member 2): PMID 24952626, 24012180, 24101390, 22727643, 22830618
- SLCO1A2 (solute carrier organic anion transporter family member 1A2): PMID 24890868, 24890868, 22899169, 22899169, 21039758
- GCK (glucokinase): PMID 22908778, 22908778, 21385483, 23214247, 21765442, 20089269
- IGLL2P (immunoglobulin lambda like polypeptide 2, pseudogene): PMID 21092949, 22993120, 22138805, 24455483, 24713900, 20647645
- AK5 (adenylate kinase 5): PMID 23245300, 22633859, 19944527, 19864086, 22009525, 20805389
- BBS9 (Bardet-Biedl syndrome 9): PMID 20963483, 24302838, 21612150, 23899303, 22939206, 23618144
- PHETA1 (PH domain containing endocytic trafficking adaptor 1): PMID 24306676, 22118075, 24520454, 23264453, 22133188, 22540078
- CD4 (CD4 molecule): PMID 23432863, 22529455, 20718952, 20406428, 23075077, 22766136
- STX2 (syntaxin 2): PMID 20697714, 24584253, 21864671, 21336382, 23747633, 22853739
- KSR1 (kinase suppressor of ras 1): PMID 22924522, 23604440, 19642018, 21492026, 23727416, 21970069
